Phenotype: impaired behavioral response to amphetamine
Species: Mus musculus
Database: Mouse Genome Informatics, Mammalian Phenotype annotations of single-gene genotypes
Description: decreased sensitivity to amphetamine resulting in a behavioral response, such as induced hyperactivity or stereotypic behavior, or increased dosage threshold for the appearance of the behavioral response
Identifier: MP:0030586
Synonyms: impaired behavioural response to amphetamine
Parent terms: is a abnormal behavioral response to amphetamine

Genes whose perturbation gives this phenotype (2):
- Scn4b (sodium channel, type IV, beta): Scn4b<tm1.2Geh>/Scn4b<tm1.2Geh> PMID:28243192
- Ntm (neurotrimin): Ntm<tm1Lex>/Ntm<tm1Lex> PMID:27693610; Ntm<tm1Lex>/Ntm<+> PMID:27693610
